Organism: Mus musculus
Source: Gene Ontology annotations
Aspect: molecular function
Evidence codes: IEA electronic annotation; ISO sequence orthology; ISS sequence or structural similarity

Genes annotated directly (2):
- Cacna1c (calcium channel, voltage-dependent, L type, alpha 1C subunit): enables, ISS; ISO
- Cacnb2 (calcium channel, voltage-dependent, beta 2 subunit): contributes to, ISS; IEA; ISO

GO term: voltage-gated calcium channel activity involved in AV node cell action potential
Enables the transmembrane transfer of a calcium ion by a voltage-gated channel across the plasma membrane of an AV node cardiac muscle cell that contributes to the depolarization phase of an action potential. A voltage-gated channel is a channel whose open state is dependent on the voltage across the membrane in which it is embedded.
Identifier: GO:0086056
Synonyms: voltage-gated calcium channel activity involved in atrioventricular node cardiac muscle cell action potential; voltage-gated calcium channel activity involved in AV node cardiac muscle cell action potential
Parent terms: is a voltage-gated calcium channel activity involved in cardiac muscle cell action potential
